Organism: Homo sapiens
Source: miEAA, miRTarBase mature

microRNAs (12):
- hsa-miR-378a-5p
- hsa-miR-324-3p
- hsa-miR-34a-5p
- hsa-let-7b-5p
- hsa-miR-16-5p
- hsa-miR-23b-3p
- hsa-miR-23a-3p
- hsa-miR-33b-5p
- hsa-miR-17-3p
- hsa-miR-30b-5p
- hsa-miR-218-5p
- hsa-miR-615-3p

microRNA set: IMPDH2
